# megaloblastic anemia

Organism: Homo sapiens
Source: Alliance of Genome Resources disease annotations
Evidence codes: IAGP association of genotype and phenotype

A macrocytic anemia that is characterized by inhibition of DNA synthesis during red blood cell production.

Associated genes (5):
- AMN (amnion associated transmembrane protein): implicated, IAGP PMID:12590260
- DHFR (dihydrofolate reductase): implicated, IAGP PMID:21310277; IAGP
- SLC19A1 (solute carrier family 19 member 1): implicated, IAGP
- SLC19A2 (solute carrier family 19 member 2): implicated, IAGP PMID:10391221
- TCN2 (transcobalamin 2): implicated, IAGP PMID:7849710

Further genes annotated to more specific terms (4):
CBLIF MTHFD1 MTRR SLC19A3

Identifier: DOID:13382
Synonyms: megaloblastic anaemia; megaloblastic anemias; recessive hereditary megaloblastic anaemia 1
Parent terms: is a macrocytic anemia
Child terms with annotated genes: combined immunodeficiency and megaloblastic anemia with or without hyperhomocysteinemia (1); thiamine-responsive megaloblastic anemia syndrome (2); pernicious anemia (1); Homocystinuria-Megaloblastic Anemia (1)
